Organism: Danio rerio
Source: Alliance of Genome Resources curated wild-type expression
Aspect: zebrafish anatomy

Genes expressed here (1):
- il17a/f1 (interleukin 17a/f1): (Adult, RT-PCR) PMID:33446803

Structure: cholangiocyte
An epithelial cell that is part of the bile duct. Cholangiocytes contribute to bile secretion via net release of bicarbonate and water. They are cuboidal epithelium in the small interlobular bile ducts, but become columnar and mucus secreting in larger bile ducts approaching the porta hepatis and the extrahepatic ducts.
Identifier: ZFA:0009397
Synonyms: epithelial cell of bile duct
Parent terms: is a anatomical entity; is a duct epithelial cell
